Disease: Kuskokwim syndrome
Species: Homo sapiens
Database: Orphanet rare diseases and associated genes
Description: A very rare congenital contracture disorder, reported exclusively in Yup'ik Eskimos of the Kuskokwim River delta region of Alaska, characterized by multiple contractures of large joints (predominantly the knees and ankles) that present at birth or during childhood but are lifelong; deformities of the spine, pelvis and feet; and sometimes proximally or distally displaced patellae and muscle atrophy in the limbs with contractures. Additional radiological features include mild vertebral wedging, elongation of the vertebral pedicle, and clubbing of the distal clavicle. An autosomal recessive pattern of inheritance has been suggested.
Identifier: ORPHA:1149
Parent terms: is a Arthrogryposis multiplex congenita

Associated genes (1):
- FKBP10 (FKBP prolyl isomerase 10): disease-causing germline mutation(s), PMID:23712425
